overactive bladder syndrome
Mus musculus, Alliance of Genome Resources disease annotations

A bladder disease characterized by urinary urgency without urinary tract infection or obvious pathology, usually accompanied by urinary frequency and nocturia.

Identifier: DOID:0070355
Synonyms: OAB; overactive bladder; Overactive Detrusor; Overactive Detrusor Function; overactive urinary bladder; urgency-frequency syndrome
Parent terms: is a syndrome; is a bladder disease; is a Lower Urinary Tract Symptoms
Evidence codes: IEA electronic annotation

Associated genes (11):
- Bdkrb1 (bradykinin receptor, beta 1): implicated via orthology, IEA based on Bdkrb1 (Rno)
- Cd40lg (CD40 ligand): marker via orthology, IEA based on CD40LG (Hsa)
- Crp (C-reactive protein, pentraxin-related): marker via orthology, IEA based on CRP (Hsa)
- Gja1 (gap junction protein, alpha 1): marker via orthology, IEA based on Gja1 (Rno)
- Gja5 (gap junction protein, alpha 5): marker via orthology, IEA based on Gja5 (Rno)
- Ngf (nerve growth factor): implicated via orthology, IEA based on NGF (Hsa), Ngf (Rno) | marker via orthology, IEA based on NGF (Hsa)
- Nqo1 (NAD(P)H dehydrogenase, quinone 1): marker via orthology, IEA based on Nqo1 (Rno)
- Nrg1 (neuregulin 1): marker via orthology, IEA based on Nrg1 (Rno)
- Penk (preproenkephalin): implicated via orthology, IEA based on PENK (Hsa)
- Trpa1 (transient receptor potential cation channel, subfamily A, member 1): implicated via orthology, IEA based on Trpa1 (Rno)
- Trpv1 (transient receptor potential cation channel, subfamily V, member 1): marker via orthology, IEA based on Trpv1 (Rno)
